# FK506 binding

Organism: Bos taurus
Source: Gene Ontology annotations
Aspect: molecular function
Evidence codes: IEA electronic annotation; ISA sequence alignment

Binding to a 23-membered macrolide lactone FK506.

Genes annotated directly (3):
- FKBP1A (FKBP prolyl isomerase 1A): enables, ISA PMID:11341768
- FKBP1B (FKBP prolyl isomerase 1B): enables, ISA PMID:12508222
- FKBP10 (FKBP prolyl isomerase 10): enables, IEA

Identifier: GO:0005528
Parent terms: is a macrolide binding
